GO term: protein polyubiquitination
Species: Macaca mulatta
Database: Gene Ontology annotations
Description: Addition of multiple ubiquitin groups to a protein, forming a ubiquitin chain.
Identifier: GO:0000209
Synonyms: protein polyubiquitinylation; protein polyubiquitylation
Parent terms: is a protein ubiquitination
Child terms with annotated genes: protein K29-linked ubiquitination (10); protein K27-linked ubiquitination (11); protein K63-linked ubiquitination (54); protein K48-linked ubiquitination (89); protein K11-linked ubiquitination (31); protein K6-linked ubiquitination (13); protein linear polyubiquitination (3); protein branched polyubiquitination (17); protein K33-linked ubiquitination (1)
Aspect: biological process
Evidence codes: IBA biological aspect of ancestor; IEA electronic annotation

Genes annotated directly: involved in, IBA (25):
UBOX5 FBXO28 MARCHF1 WSB1 RNF114 UBE2J1 UBE2T UBE2L6 RNF166 UBE2U UBE2B WSB2 UBE2A UBE2S TOPORSL UBE2C TRIM3 TRIM71 A0A1D5R592 HECTD1 UBE2QL1 TRIP12 STUB1 NHLRC3 F7EBI3

Genes annotated directly: involved in, IEA (71):
- UBE2F (ubiquitin conjugating enzyme E2 F (putative))
- CDC34 (cell division cycle 34, ubiqiutin conjugating enzyme)
- TRAF6 (TNF receptor associated factor 6)
- RNF123 (ring finger protein 123)
- RNF41 (ring finger protein 41)
- FBXL17 (F-box and leucine rich repeat protein 17)
- UBE4A (ubiquitination factor E4A)
- PELI3 (pellino E3 ubiquitin protein ligase family member 3)
- HLTF (helicase like transcription factor)
- TRIM32 (tripartite motif containing 32)
- TMEM129 (transmembrane protein 129, E3 ubiquitin ligase)
- LOC700564 (melanoma antigen preferentially expressed in tumors)
- DCAF15 (DDB1 and CUL4 associated factor 15)
- FBXL7 (F-box and leucine rich repeat protein 7)
- RNF126 (ring finger protein 126)
- DDA1 (DET1 and DDB1 associated 1)
- UBE2K (ubiquitin conjugating enzyme E2 K)
- HUWE1 (HECT, UBA and WWE domain containing E3 ubiquitin protein ligase 1)
- HECTD2 (HECT domain E3 ubiquitin protein ligase 2)
- TRAF3IP2 (TRAF3 interacting protein 2)
- UBE2N (ubiquitin conjugating enzyme E2 N)
- TRIM36 (tripartite motif containing 36)
- MKRN2 (makorin ring finger protein 2)
- RNF220 (ring finger protein 220)
- CTNNB1 (catenin beta 1)
- BIRC2 (baculoviral IAP repeat containing 2)
- MUL1 (mitochondrial E3 ubiquitin protein ligase 1)
- UBE2D3 (ubiquitin conjugating enzyme E2 D3)
- SPOP (speckle type BTB/POZ protein)
- UBE2D2 (ubiquitin conjugating enzyme E2 D2)
- ARIH2 (ariadne RBR E3 ubiquitin protein ligase 2)
- RNF152 (ring finger protein 152)
- SMURF1 (SMAD specific E3 ubiquitin protein ligase 1)
- RNF167 (ring finger protein 167)
- PEX10 (peroxisomal biogenesis factor 10)
- FBXW11 (F-box and WD repeat domain containing 11)
- CBFB (core-binding factor subunit beta)
- RUSC1 (RUN and SH3 domain containing 1)
- UBE2D1 (ubiquitin conjugating enzyme E2 D1)
- RNF31 (ring finger protein 31)
- AMBRA1 (autophagy and beclin 1 regulator 1)
- MKRN1 (makorin ring finger protein 1)
- UBE2L3 (ubiquitin conjugating enzyme E2 L3)
- RBX1 (ring-box 1)
- BTRC (beta-transducin repeat containing E3 ubiquitin protein ligase)
- RNF183 (ring finger protein 183)
- TRIM21 (tripartite motif containing 21)
- CUL3 (cullin 3)
- RNF20 (ring finger protein 20)
- BFAR (bifunctional apoptosis regulator)
- PRKN (parkin RBR E3 ubiquitin protein ligase)
- PEX12 (peroxisomal biogenesis factor 12)
- TNKS2 (tankyrase 2)
- TNKS (tankyrase)
- UBE2D4 (ubiquitin conjugating enzyme E2 D4)
- RBCK1 (RANBP2-type and C3HC4-type zinc finger containing 1)
- TAF1 (TATA-box binding protein associated factor 1)
- RNF180 (ring finger protein 180)
- TRIM6 (tripartite motif containing 6)
- NQO1 (NAD(P)H quinone dehydrogenase 1)
- CUL4B (cullin 4B)
- ZSWIM2 (zinc finger SWIM-type containing 2)
- TRIM58 (tripartite motif containing 58)
- UBE4B (ubiquitination factor E4B)
- LRSAM1 (leucine rich repeat and sterile alpha motif containing 1)
- DTL (denticleless E3 ubiquitin protein ligase homolog)
- RNF115 (ring finger protein 115)
- MKRN3 (makorin ring finger protein 3)
- PELI1 (pellino E3 ubiquitin protein ligase 1)
- RNF135 (ring finger protein 135)
- AMFR (autocrine motility factor receptor)

Genes annotated directly: involved in, IEA; IBA (6):
- DZIP3 (DAZ interacting zinc finger protein 3)
- PELI2 (pellino E3 ubiquitin protein ligase family member 2)
- UBE3A (ubiquitin protein ligase E3A)
- UBE3B (ubiquitin protein ligase E3B)
- UBE3C (ubiquitin protein ligase E3C)
- UBE3D (ubiquitin protein ligase E3D)

Genes annotated directly: involved in, IBA; IEA (13):
ERCC8 FBXO4 KLHL42 MARCHF5 MARCHF8 NHLRC1 RC3H1 RC3H2 RNF125 SHPRH TOPORS UBE2H UBR5

Further genes annotated to more specific terms (98):
A0A1D5QFY2 A0A1D5RDZ1 A0A5F7ZA02 A0A5F8A332 AKTIP ANAPC1 ANAPC10 ANAPC13 ANAPC16 ANAPC2 ANAPC4 ANAPC5 ANAPC7 ARRDC4 BARD1 BRCA1 CBL CBLB CDC16 CDC23 CDC26 CDC27 CUL1 DTX3L DTX4
F6S052 FBXO38 FBXO7 FBXO9 HACE1 IFI27 ITCH KBTBD2 KBTBD6 KBTBD7 KCMF1 KLHL20 KLHL3 MARCHF6 MID2 MYCBP2 NEDD4L NT5C2 PRPF19 RAD51D RFFL RNF14 RNF144A RNF146 RNF168
RNF170 RNF186 RNF187 RNF216 RNF25 RNF26 RNF34 RNF39 RNF5 RNF6 RNF7 RNF8 SHARPIN SKP2 SPSB3 SYVN1 TNFAIP3 TRAF2 TRAF7 TRIM10 TRIM22 TRIM26 TRIM27 TRIM45 TRIM5
TRIM55 TRIM65 TRIM69 TRIM8 TTC3 UBE2E1 UBE2E2 UBE2E3 UBE2G1 UBE2G2 UBE2J2 UBE2L5 UBE2O UBE2R2 UBE2V2 UBR2 UBR4 WDR24 WWP2 XIAP ZFP91 ZNRF1 ZNRF2
